Organism: Homo sapiens
Source: Probes & Drugs

Targets (7):
- GRIN1 (glutamate ionotropic receptor NMDA type subunit 1): biochemical pActivity 8.38
- GRIN2A (glutamate ionotropic receptor NMDA type subunit 2A): biochemical pActivity 8.38
- GRIN2B (glutamate ionotropic receptor NMDA type subunit 2B): biochemical pActivity 8.38
- GRIN2C (glutamate ionotropic receptor NMDA type subunit 2C): biochemical pActivity 8.38
- GRIN2D (glutamate ionotropic receptor NMDA type subunit 2D): biochemical pActivity 8.38
- GRIN3A (glutamate ionotropic receptor NMDA type subunit 3A): biochemical pActivity 8.38
- GRIN3B (glutamate ionotropic receptor NMDA type subunit 3B): biochemical pActivity 8.38

Compound: DIZOCLIPINE
